Gene list: abnormality of facial soft tissue
Species: Homo sapiens
Database: Harmonizome dataset HPO Gene-Disease Associations
Link: http://compbio.charite.de/hpoweb/showterm?id=HP:0011799
Set type: phenotype
Association: gene-phenotype associations by mapping disease genes to disease phenotypes
Measurement: association by data aggregation

Genes (176):
MYD88, ZMPSTE24, BAG3, GNPTAB, ANTXR1, NOD2, TNFSF11, SLC52A2, TPM2, NEU1, DES, MLH1, MYH7, SALL4, RECQL4, COL6A3, SLC25A4, DNA2, POLG2, SUMF1, PTPN22, AIP, KRAS, CLCF1, AMER1,
RIN2, MTM1, DNM2, EYA1, BAZ1B, KDM5C, BIN1, LRP5, LRP4, TTN, PEX12, PEX2, SPEG, PEX5, PEX14, SOST, ABCD3, MTRFR, GFPT1, MECP2, TAFAZZIN, PEX10, SLC12A6, ERCC6, ZC4H2,
STAC3, LIMK1, LMNA, PRTN3, GJA1, PABPN1, POLG, CAPN3, ACADS, COL6A1, ABCC9, TCIRG1, PEX1, ALS2, SDHC, RFC2, CAMTA1, GNAQ, GJC2, MSH2, SIX1, TSC1, ANKH, OFD1, CC2D1A,
SIX5, FKRP, MEN1, TRIM32, DCTN1, SPTBN2, NEB, CHD7, MGAT2, ERCC8, CCBE1, ASAH1, ACTG1, GAN, PEX26, POMT2, GLI3, SELENON, ACTB, PIK3CA, SDHD, ABCA1, BMS1, PEX6, PTDSS1,
MUSK, SETBP1, SEMA3E, POMT1, TPM3, KRT17, CRLF1, DMPK, CLCN7, TNFRSF1A, MTMR2, MEGF10, SDHB, KLLN, SMCHD1, SHANK3, TBL2, UBA1, ADCY5, VCP, SUCLA2, ELN, DPM2, PRKCG, FRG1,
MSH6, GTF2I, AKT1, NF2, KCTD1, CHRNB1, LARGE1, GMPPB, TK2, ESCO2, MGME1, HRAS, PEX16, SLC6A8, PEX3, PPP2R2B, VPS13B, AP4E1, DHCR7, ACTA1, TUBB3, SOX18, PLCD1, PEX19, RYR1,
TRPV4, TGFB1, CHKB, PEX13, ASXL1, TSC2, RAPSN, DOK7, SH3TC2, FOXG1, PEX11B, GTF2IRD1, AGRN, CLIP2, PTEN, HOXB1, HLA-DPB1, ADAMTS2, ADA2, CTLA4, ANO5, COL6A2, CHRNE, SLC52A3, ATP1A3,
DUX4
